Relations of Homo sapiens ADO in curated interaction databases, through Pathway Commons

ADO interacts with ANKRD39 (BioGRID) [PMID 33961781]; C16orf74 (BioGRID) [PMID 33961781]; C5orf24 (IntAct/BioGRID) [PMID 28514442]; CAP2 (IntAct/BioGRID) [PMID 32296183]; DISC1 (IntAct/BioGRID) [PMID 32296183]; FAM76B (IntAct/BioGRID) [PMID 26186194, 28514442, 33961781]; FCRL4 (IntAct/BioGRID) [PMID 28514442]; FYCO1 (IntAct/BioGRID) [PMID 26496610]; HNF4A (BIND) [PMID 14988562]; KCNJ10 (IntAct/BioGRID) [PMID 26186194, 28514442]; MAFB (BioGRID) [PMID 31822558]; RGS4 (IntAct) [PMID 31273118]; RGS5 (IntAct) [PMID 31273118]; RIGI (BioGRID) [PMID 32513696]; RNF123 (BioGRID) [PMID 29676528]; RTKN (BioGRID) [PMID 33961781]; SPANXN4 (BioGRID) [PMID 33961781]; STAC2 (BioGRID) [PMID 33961781]; ZNF212 (IntAct/BioGRID) [PMID 28514442, 33961781]; ZRANB1 (BioGRID) [PMID 35944360].